Organism: Saccharomyces cerevisiae
Source: YeastEnrichr library GO Biological Process 2018
Set type: genes annotated to a Gene Ontology biological process

Genes (16):
- ARL1 (Arf family GTPase ARL1)
- ATG8 (ubiquitin-like protein ATG8)
- CDC7 (serine/threonine protein kinase CDC7)
- EXO70 (GTP-Rho binding exocyst subunit EXO70)
- EXO84 (exocyst subunit EXO84)
- JSN1 (Jsn1p)
- SEC3 (GTP-Rho binding exocyst subunit SEC3)
- SEC6 (SNARE-binding exocyst subunit SEC6)
- SEH1 (Seh1p)
- SEM1 (proteasome regulatory particle lid subunit SEM1)
- SGF29 (Sgf29p)
- SRP1 (karyopherin alpha)
- STS1 (Sts1p)
- TRS33 (Trs33p)
- WTM2 (transcriptional modulator)
- YPT6 (Rab family GTPase YPT6)

Gene list: cellular protein complex localization (GO:0034629)
